# heart trabecula morphogenesis

Organism: Macaca mulatta
Source: Gene Ontology annotations
Aspect: biological process
Evidence codes: IEA electronic annotation

The process of shaping a trabecula in the heart. A trabecula is a small, often microscopic, tissue element in the form of a small beam, strut or rod, which generally has a mechanical function. Trabecula are usually but not necessarily, composed of dense collagenous tissue.

Genes annotated directly: involved in, IEA (4):
- BMP7 (bone morphogenetic protein 7)
- NOG (noggin)
- NOTCH1 (notch receptor 1)
- S1PR1 (sphingosine-1-phosphate receptor 1)

Further genes annotated to more specific terms (13):
- HEY2 (hes related family bHLH transcription factor with YRPW motif 2)
- ENG (endoglin)
- RBP4 (retinol binding protein 4)
- BMP10 (bone morphogenetic protein 10)
- NRG1 (neuregulin 1)
- TGFB2 (transforming growth factor beta 2)
- TGFBR1 (transforming growth factor beta receptor 1)
- BMPR1A (bone morphogenetic protein receptor type 1A)
- MED1 (mediator complex subunit 1)
- ADGRG6 (adhesion G protein-coupled receptor G6)
- RBPJ (recombination signal binding protein for immunoglobulin kappa J region)
- FOXH1 (forkhead box H1)
- DLL4 (delta like canonical Notch ligand 4)

Identifier: GO:0061384
Parent terms: is a trabecula morphogenesis
Child terms with annotated genes: ventricular trabecula myocardium morphogenesis (10); heart trabecula formation (4)
